Organism: Homo sapiens
Source: MSigDB 2026.2.Hs, Human Phenotype Ontology

Members (13):
ALG2, C1R, C1S, CNKSR2, COL12A1, COL13A1, COL6A1, COL6A3, COMP, CRELD1, KLHL20, PLOD1, PYROXD1

Gene set: HP_DISTAL_JOINT_HYPERMOBILITY
Distal joint hypermobility. Lack of stability of a distal joint (e.g., finger). []
Exact source: HP:0020152
